Organism: Homo sapiens
Source: Harmonizome dataset GeneRIF Biological Term Annotations
Set type: biological term
Association: gene-biological term associations from literature-supported statements describing functions of genes
Measurement: association by literature curation

Genes (77):
ERBB2, SUV39H1, ARID3A, TP53, MIR106A, MAP2K2, MIR203A, FGFR2, STARD13, MIR125B1, RAF1, MIR30D, BMPR1B, E2F2, BAK1, MIR150, NSUN2, MIR146A, MIR99A, SCNN1A, BCL2, LIN28A, MIR429, MIR320B1, MIR100,
MIR21, ERBB3, CDX2, CSNK2A1, MIR199A1, MIR23A, EPO, MAPK14, MIR181B1, MIR125A, POU5F1, PTEN, PRDM1, MIRLET7C, CD40LG, MIR192, MIR155, TNFAIP3, MIR31, MIR34A, NKIRAS2, ENPEP, BCL3, TP63, PIK3CD,
MIR137, MEGF9, TET2, MUC16, JUN, HTT, EPOR, MAN1B1, ETS1, CCNJ, MAD1L1, ARID3B, CDKN2A, RELA, PGF, MIR451A, STAT3, MIR181A1, GJA1, MMP13, MIR125B2, MIR214, MIR25, MIR143, ICAM2,
MIR126, MTA1

Gene set: mir125b
